Organism: Caenorhabditis elegans
Source: WormBase phenotype annotations

Genes whose perturbation gives this phenotype (13):
- mua-3 (Transmembrane cell adhesion receptor mua-3): (RNAi) WBPaper00004798
- mua-6 (Intermediate filament protein ifa-2): (RNAi) WBPaper00004761
- mup-4 (Transmembrane matrix receptor MUP-4): (RNAi) WBPaper00004798
- mup-2 (Troponin T): (allele) WB:WBVar00144763
- ifa-3 (Intermediate filament protein ifa-3): (RNAi) WBPaper00004761
- emb-4 (AAA_12 domain-containing protein;DNA2/NAM7 helicase-like C-terminal domain-containing protein;Intron-binding protein aquarius): (allele) WBPaper00034727
- pat-11: (allele) WBPaper00001894
- ceh-51 (Homeobox protein ceh-51): (allele) WBPaper00034727
- pat-9 (C2H2-type domain-containing protein;Zinc finger protein pat-9): (allele) WBPaper00001894
- deb-1 (Vinculin): (allele) WBPaper00001894
- nhr-40 (Nuclear hormone receptor family member nhr-40): (RNAi) WBPaper00028428
- pat-12 (Protein pat-12): (allele) WBPaper00001894
- myo-3 (Myosin-3): (allele) WBPaper00001195; (allele) WBPaper00001894

Phenotype: body muscle displaced
The arrangement of the principal muscle cell type whose contractile activity generates body motion in the nematode differs from that observed in control animals. In C. elegans they consist of 95 unfused cells in the adult organized into four muscle quadrants. Their sarcomeres are obliquely striated and lie lengthwise along the body wall (Wormatlas).
Identifier: WBPhenotype:0000088
Parent terms: is a body wall muscle development variant
